Gene set: regulation of protein complex stability (GO:0061635)
Species: Danio rerio
Database: FishEnrichr library GO Biological Process GeneRIF
Set type: genes linked to the term through PubMed papers that mention both

Genes (16):
ccdc28b, hapln1a, gja1b, uqcrb, ift54, arhgef7b, runx3, cnot8, itgb8, cbfb, sema3d, itgav, fgf3, kif1b, pnrc2, tnrc6a
